Organism: Rattus norvegicus
Source: Gene Ontology annotations
Aspect: biological process
Evidence codes: IBA biological aspect of ancestor; IEA electronic annotation; IEP expression pattern; IMP mutant phenotype; ISO sequence orthology; ISS sequence or structural similarity

Genes annotated directly (29):
- Apoe (apolipoprotein E): involved in, IEP PMID:21972082
- Bcl2 (BCL2, apoptosis regulator): involved in, IEP PMID:12787069
- Bcl2l10 (Bcl2-like 10): involved in, IEP PMID:12787069
- Bnip3 (BCL2 interacting protein 3): involved in, IEP PMID:12787069
- Bok (BCL2 family apoptosis regulator BOK): involved in, IEP PMID:12787069
- Cadm4 (cell adhesion molecule 4): involved in, ISS; ISO
- Cdkn2c (cyclin-dependent kinase inhibitor 2C): involved in, IEP PMID:11969268
- Cnp (2',3'-cyclic nucleotide 3' phosphodiesterase): acts upstream of or within, ISO | involved in, IMP PMID:16103231
- Csk (C-terminal Src kinase): involved in, IEP PMID:15504915
- Egr1 (early growth response 1): involved in, IEP PMID:21490970
- Exoc4 (exocyst complex component 4): involved in, IMP PMID:16478790
- Gpr17 (G protein-coupled receptor 17): involved in, IEP PMID:24613411
- Grk2 (G protein-coupled receptor kinase 2): involved in, IEP PMID:24613411; IMP PMID:24613411
- Grk5 (G protein-coupled receptor kinase 5): involved in, IEP PMID:24613411
- Hnrnpa2b1 (heterogeneous nuclear ribonucleoprotein A2/B1): involved in, IEP PMID:14991837
- Mecp2 (methyl CpG binding protein 2): involved in, IEP PMID:20697302
- Mios (meiosis regulator for oocyte development): involved in, IEA; ISO
- Notch1 (notch receptor 1): involved in, IEP PMID:12876431
- Olig2: acts upstream of or within, ISO | involved in, IMP PMID:22173726; IEA
- Ptpra (protein tyrosine phosphatase, receptor type, A): involved in, IEP PMID:19812040
- Ptprz1 (protein tyrosine phosphatase, receptor type Z1): involved in, IEP PMID:8812065; ISS; IBA; IEA; 1 more
- Rtn4 (reticulon 4): involved in, IEP PMID:19236864
- Shh (sonic hedgehog signaling molecule): acts upstream of or within, ISO | involved in, IBA
- Slc8a3 (solute carrier family 8 member A3): involved in, ISS; IEA; ISO
- Sox10 (SRY-box transcription factor 10): acts upstream of or within, ISO | involved in, ISS; ISO
- Sox8 (SRY-box transcription factor 8): acts upstream of or within, ISO | involved in, ISS
- Sox9 (SRY-box transcription factor 9): acts upstream of or within, ISO | involved in, IBA
- Srsf1 (serine and arginine rich splicing factor 1): involved in, IEP PMID:16288477
- Tppp (tubulin polymerization promoting protein): involved in, ISS; IEA; ISO

Genes annotated directly: acts upstream of or within, ISO (17):
Ascl1 Dusp10 Eed Erbb2 Gli3 Nkx2-1 Nkx6-1 Nkx6-2 Nlgn3 Nrg1 Otx2 Ptprj Sox5 Sox6 Suz12 Trpc4 Tspan2

Genes annotated directly: involved in, ISO (5):
Cdk5, Myrf, Nfix, Ntrk2, Vtn

Further genes annotated to more specific terms (58):
Clu, Nkx2-2, Hes5, Cfh, Ercc2, Pax6, Eif2b1, Eif2b4, Zfp488, Fa2h, Olig1, Aspa, Gstp1, Ccdc39, Id4, Sox11, Robo1, Id2, Eif2b5, Tenm4, Hdac10, Kcnj10, Ncstn, Cd9, Lyn,
Tgfb1, Eif2b2, B4galt5, Tcf7l2, Hdac11, Ckap5, Mobp, Wasf3, Gsn, Tlr2, Cntnap1, Cers6, Enpp1, Kcnq3, Ulk4, Fgfr3, Cers5, Nsun5, Eif2b3, Plp1, Met, Cntn2, Abca2, Smarca4, Cntn1,
Mag, B4galt6, Cntnap2, Sox13, Pten, Med12, Gpm6b, Lpar1

GO term: oligodendrocyte differentiation
The process in which a relatively unspecialized cell acquires the specialized features of an oligodendrocyte. An oligodendrocyte is a type of glial cell involved in myelinating the axons of neurons in the central nervous system.
Identifier: GO:0048709
Parent terms: is a glial cell differentiation; part of central nervous system development
Child terms with annotated genes: oligodendrocyte development (65); spinal cord oligodendrocyte cell differentiation (5); oligodendrocyte cell fate commitment (5)
